Relations of Homo sapiens SNORA53 in curated interaction databases, through Pathway Commons

SNORA53 interacts with SIRT7 (BioGRID) [PMID 26867678]; TRIM25 (BioGRID) [PMID 29117863].